Disease: orofacial cleft
Species: Mus musculus
Database: Alliance of Genome Resources disease annotations
Description: A physical disorder that is characterized by cleft lip and/or cleft palate that result in feeding, speech and hearing problems caused by failures during development.
Identifier: DOID:0050567
Synonyms: CLEFT LIP/PALATE; cleft lip or cleft palate; nonsyndromic cleft lip/palate; nonsyndromic orofacial cleft; OFC; orofacial clefting
Parent terms: is a physical disorder; is a syndrome; is a Jaw Abnormalities; is a Mouth Abnormalities; is a lip disease
Child terms with annotated genes: craniofaciocardiohepatic syndrome (1); orofacial cleft 5 (1); orofacial cleft 7 (1); orofacial cleft 8 (1); orofacial cleft 10 (1); orofacial cleft 11 (1); orofacial cleft 15 (1); orofacial cleft 6 (1); oblique facial clefting 1 (1); cleft palate (46); cleft lip (26)
Evidence codes: IEA electronic annotation; TAS traceable author statement

Associated genes (16):
- Acss2 (acyl-CoA synthetase short-chain family member 2): implicated via orthology, IEA based on ACSS2 (Hsa)
- Axin2 (axin 2): implicated via orthology, IEA based on AXIN2 (Hsa)
- Cdh1 (cadherin 1): implicated via orthology, IEA based on CDH1 (Hsa)
- Crispld2 (cysteine-rich secretory protein LCCL domain containing 2): implicated via orthology, IEA based on crispld2 (Dre)
- Gstm1 (glutathione S-transferase, mu 1): implicated via orthology, IEA based on GSTM1 (Hsa)
- Gstm2 (glutathione S-transferase, mu 2): implicated via orthology, IEA based on GSTM1 (Hsa)
- Gstm3 (glutathione S-transferase, mu 3): implicated via orthology, IEA based on GSTM1 (Hsa)
- Gstm6 (glutathione S-transferase, mu 6): implicated via orthology, IEA based on GSTM1 (Hsa)
- Gstt1 (glutathione S-transferase, theta 1): implicated via orthology, IEA based on GSTT1 (Hsa)
- Loxhd1 (lipoxygenase homology domains 1): implicated via orthology, IEA based on LOXHD1 (Hsa)
- Meis2 (Meis homeobox 2): implicated via orthology, IEA based on MEIS2 (Hsa)
- Msx1 (msh homeobox 1): implicated, TAS (Msx1<tm1Rilm>) PMID:7914451
- Myh9 (myosin, heavy polypeptide 9, non-muscle): implicated via orthology, IEA based on MYH9 (Hsa)
- Phyh (phytanoyl-CoA hydroxylase): implicated via orthology, IEA based on PHYH (Hsa)
- Specc1l (sperm antigen with calponin homology and coiled-coil domains 1-like): implicated via orthology, IEA based on specc1lb (Dre)
- Tfap2a (transcription factor AP-2, alpha): implicated, TAS PMID:25381013

Further genes annotated to more specific terms (55):
b2b1594Clo, Mthfr, Ror2, Col2a1, Tgfbr2, Col11a2, Hoxa2, B3glct, Trim67, Bmp4, Dlx4, Amotl1, Tox3, Trp63, Yap1, Mthfd1, Nectin1, Mapre2, Kif7, Tbx22, Piezo2, Lrrc32, Trim9, Pomt1, Golgb1,
Chuk, Fgfr1, Grhl3, Nedd4l, Sumo1, b2b1470Clo, Ctnnd1, Gdf6, Nog, Prmt1, Arhgap29, Tubb5, Irf6, Slc19a1, Fgf1, Capzb, Satb2, Flnb, Kdm1a, Ripk4, Alx1, Six2, Cdc42, Ufd1, Acvr1,
Stac3, Foxe1, Colec11, Sdc2, Mid1
